Spondylarthritis
Homo sapiens, Harmonizome dataset DisGeNET Gene-Disease Associations

Link: https://www.disgenet.org/browser/0/1/0/C0949690
Set type: disease
Association: gene-disease associations curated from genetic association studies
Measurement: genetic association by data aggregation from genome-wide association and other genetic association studies

Genes (152):
ABCC11 ABCC8 ABCD1 ACAD8 ACR ACVR1 ADA AHSG ALDOA ANTXR2 B2M BANK1 BDNF CCL2 CCL20 CCN4 CD14 CD163 CD68 CD69 CD74 CDA CDKAL1 CPQ CRP
CSF2 CTLA4 CXCL10 CXCL12 CXCL8 CXCL9 CYP17A1 DKK1 ENO1 ERAP1 ERAP2 ESR1 FAS FCGR2A FCGR2B FCGR2C FCGR3A GDF15 GEM GPR65 HFE HLA-A HLA-B HLA-C HLA-DRB1
HP IFNG IGF1 IGFBP3 IL10 IL10RA IL17A IL17B IL17F IL1A IL1B IL1R2 IL2 IL20 IL22 IL23A IL23R IL24 IL25 IL26 IL33 IL37 IL6 IL7 IL7R
IRF1 KIR3DL1 KIR3DL2 KLRB1 KLRC4-KLRK1 KLRK1 KREMEN1 LPA LRP5 MADCAM1 MAPK14 MBL2 MBTPS1 MCAM MEFV MIB1 MICA MKI67 MMP9 MPIG6B MRAP MSC MTOR MYDGF NFKB1
NGF NLRP2 NOD2 NPPA PADI2 PADI4 PDLIM7 PIEZO1 PRL PSMB9 PTX3 RBM45 RIOX1 RUNX2 RUNX3 S100A12 S100A8 SERPINB1 SETD2 SFTPA2 SLC14A1 SLPI SMAD1 SOAT1 SOCS3
SOST STAT1 STAT3 TAC1 TBX21 TG TGFB1 TIRAP TLR2 TLR9 TNC TNF TNFAIP3 TNFRSF11A TNFRSF11B TNFRSF1A TNFRSF1B TNFSF11 TNFSF15 TNFSF8 TPMT TPO VDR VEGFA WDHD1
ZAP70 ZC3HAV1
